Organism: Homo sapiens
Source: Enrichr library Rare Diseases AutoRIF ARCHS4 Predictions
Set type: genes associated with a disease
Resource: https://amp.pharm.mssm.edu/geneshot/

Genes (200):
AC000367.1, GEMIN6, XAGE5, SLC22A11, RP11-229P13.2, RP11-504P24.3, RP11-91P24.1, ATXN2, RPS3AP26, TSC22D2, NEK8, RILPL1, TSLIG3C, ZNF500, QPCTL, ZBTB8OSP1, AFMID, ACKR2, KRIT1, RP1-190J20.2, LHFPL5, STPG1, FBXO48, PHTF1, ARPC1B,
TRIM73, RPS4XP5, BST2, LDHAL6CP, MED18, RP5-1000K24.2, CYP46A1, AC009967.3, ARL11, LRMDA, MRPS17P1, SAG, KCNMB1, ZNF233, ZBTB25, CTD-3092A11.1, TMEM138, HRH4, RP11-142C4.5, RP11-64D22.1, RP13-198D9.4, RP11-77H9.1, PCDHA9, TSPAN10, RP11-123C5.5,
TBX6, CD74, NUGGC, HFE, IQCF3, WHAMMP3, ZNF763, RAB8A, RP11-483G21.3, RP3-455J7.3, C2orf92, GMFG, WFDC11, CARD19, YWHAQP5, ZBTB8A, SLC25A16, TRAPPC3L, RP11-820K3.3, PGBD4, SLC14A2, AC013470.8, CA5A, PLIN5, TCF23,
ZNF793, MORN3, PLA2G4C, RP11-586E1.1, RP11-552O4.2, RP11-34P1.4, SPMIP3, RP11-2I17.1, HERC2P8, ADAM32, MOGAT3, FAM30C, RP11-307A17.2, PSMB9, SUGT1P3, TALDO1, PCDHGA1, DUSP28, KLC3, RP11-574M7.1, IKBIP, RP1-274L7.4, AP003068.18, PLA2G2C, XKR9,
PRR19, GLIPR1L2, ZNF843, CRX, ZNF90P3, IZUMO2, AC025335.1, LAT2, IFNL1, RP11-1016B18.1, REX1BD, FBXO27, RHD, KB-1980E6.2, NPFFR1, FFAR4, CGAS, PSME1, RP11-87C12.2, SLC50A1, DCLK3, ZMAT5, FAM221A, ZNF835, PCDHB1,
ANKRD36B, SLC9A4, RP11-44F14.1, RP11-749H20.3, SRARP, CRPPA, IFI35, AC093642.5, DOCK8-AS1, WHAMM, SLC36A2, HTN3, FAM30B, SLC19A4P, ARHGDIB, GSTT4, U2AF1L4, SLC30A2, FXN, VAMP8, POLR3K, LCTL, OPA3, C5AR2, GBP4,
BCAS4, MRPL48, RP11-570L14.1, TRAPPC1, AP4S1, RSPH3, HERC2P4, USHBP1, ABHD1, MTND2P12, RPS6KA5, ASB4, NCMAP, SLC39A3, CHST12, RP11-15G8.1, PCDHGA8, F2RL3, FUT2, XAF1, HCAR1, PHF11, CNR2, OR7D2, ABC7-42404400C24.1,
RP11-286N22.8, TBXA2R, ZNF713, RPL21P135, PRR11, OTUD6A, AC092066.6, RP11-134G8.6, APOBEC3D, LINC00933, ZBTB8B, NFE2, AC074019.2, CLN3, PCDHB11, ZNF70, OR11A1, ZNF556, CCL16, TMEM266, SLC25A45, ORAI2, HERC2P5, ZNF26, ATP8B3

Set: Schizotaxia
